Relations of Homo sapiens ADARB2 in MSigDB transcription factor motif sets, through Pathway Commons

ADARB2 has its expression controlled by ATF1; ATF3; CEBPG; FOXA1; FOXO4; NF1; VSX1.